Organism: Homo sapiens
Source: TFLink, small-scale evidence

Targets (1):
- CDKN1A (cyclin dependent kinase inhibitor 1A): chromatin immunoprecipitation assay, inferred by curator [GTRD, TRRUST]; PMID 16172401, 29087512, 27924024

Transcription factor: KLF16 (KLF transcription factor 16)
